# phospholamban complex

Organism: Sus scrofa
Source: Gene Ontology annotations
Aspect: cellular component
Evidence codes: IEA electronic annotation

A protein complex found as a homopentamer of the phospholamban (PLN) protein in the sarcoplasmic reticulum (SR) membrane of cardiomyocytes. Cardiac PLN is a main determinant of muscle contraction and relaxation, by regulating intracellular calcium levels.

Genes annotated directly (1):
- PLN (phospholamban): part of, IEA

Identifier: GO:1990629
Synonyms: cardiac phospholamban complex
Parent terms: is a membrane protein complex; is a endoplasmic reticulum protein-containing complex; part of sarcoplasmic reticulum membrane
